Phenotype: low sweet preference
Species: Mus musculus
Database: Mouse Genome Informatics, Mammalian Phenotype annotations of single-gene genotypes
Description: subjects demonstrate a low predilection for sweet tasting substances over other offered substances
Identifier: MP:0012347
Parent terms: is a abnormal food preference

Genes whose perturbation gives this phenotype (4):
- Atp2b1 (ATPase, Ca++ transporting, plasma membrane 1): Atp2b1<Tg(Thy1-CHMP2B*)1Rene>/Atp2b1<Tg(Thy1-CHMP2B*)1Rene> PMID:27329763
- Disc1 (disrupted in schizophrenia 1): Disc1<tm1(DISC1/DISC1FP1,DISC1FP1/DISC1,DISC1)Xzho>/Disc1<del> PMID:24908665
- Itpr3 (inositol 1,4,5-triphosphate receptor 3): Itpr3<tf>/Itpr3<tf> PMID:23859941; Itpr3<tm1(NCOM)Mfgc>/Itpr3<tm1(NCOM)Mfgc> PMID:23859941
- Sis (sucrase isomaltase): Sis<em1(IMPC)J>/Sis<em1(IMPC)J> PMID:34914943
